Organism: Rattus norvegicus
Source: Gene Ontology annotations
Aspect: cellular component
Evidence codes: ISO sequence orthology; ISS sequence or structural similarity

Genes annotated directly (1):
- Lamp2 (lysosome associated membrane protein 2): part of, ISS; ISO

GO term: chaperone-mediated autophagy translocation complex
A lysosomal membrane protein complex that enables the translocation of a target protein across the lysosomal membrane as part of chaperone-mediated autophagy.
Identifier: GO:0061742
Synonyms: CMA translocation complex
Parent terms: is a membrane protein complex; part of lysosomal membrane
